Gene list: BL313 (SMC3)
Species: Homo sapiens
Database: Harmonizome dataset NURSA Protein Complexes
Set type: protein complex
Association: protein-protein complex associations by identification of protein in complex recovered using IP-MS
Measurement: protein complex by immuno-precipitation followed by mass spectrometry

Genes (215):
ABCF2, ACTB, ACTBL2, ACTC1, ACTG1, ACTG2, AKAP12, AKAP8L, ALDOA, ALPK3, ANAPC7, ANXA1, ANXA2, ANXA5, API5, ARAF, B3GLCT, BAG3, CARD10, CCAR2, CCT2, CCT3, CCT4, CCT6A, CCT8,
CDC16, CDC23, CDC27, CDC42BPA, CDCA5, CEP85, CFL1, CKAP5, CLIC1, CLTC, COPZ1, CRBN, CTNND1, CUL4A, DDB1, DDX39A, DDX3Y, DDX41, DDX5, DHX15, DNAJA2, DNM2, DSG1, DSP, EEF1A1,
EEF1A2, EEF1B2P3, EEF1G, EFHD2, EIF4A1, EIF4A2, ENO1, ENO3, EXOSC7, FASN, FLG2, FLII, FLNA, FUBP1, GAPDH, GARS1, GCN1, GINS1, GINS2, GINS3, GORAB, GPI, GRHL2, GTF2I, H1-1,
HDAC1, HNRNPD, HNRNPH2, HNRNPK, HNRNPU, HSD17B4, HSP90AA1, HSP90AB1, HSP90B1, HSPA1A, HSPA1B, HSPA1L, HSPA2, HSPA4L, HSPA5, HSPA6, HSPA8, HSPB1, HSPD1, INF2, IQGAP1, JUP, KHSRP, LDHA, LGALS7,
LILRB5, LMNA, LRRFIP1, LTK, MAGED2, MARS1, MSN, MTA2, MYH11, MYH9, NDRG1, NELFB, NELFCD, NONO, NPM1, NR3C1, NUMA1, PCBP1, PCBP2, PDCD10, PDIA3, PDS5A, PDS5B, PFKP, PFN1,
PGK1, PHGDH, PKM, PLOD3, POLRMT, PPIA, PRDX1, PRDX2, PRPF19, PSMB6, PSMC2, PSMD14, PTBP1, RACGAP1, RAD21, RAD21L1, RAPH1, RCN1, RFC3, RFC4, RFC5, RIF1, RPL10A, RPL11, RPL22,
RPL8, RPLP0, RPS14, RPS27A, RPS4X, RPS6KA4, RPS8, RUVBL1, RUVBL2, SEC16A, SEPTIN2, SEPTIN9, SFPQ, SHROOM3, SMARCC2, SMC1A, SMC1B, SMC3, SNRPE, SNRPG, SPOPL, STAG1, STAG2, STAG3, STAT1,
STAT2, SUGT1, TAGLN2, TARBP2, TARDBP, TCP1, TKT, TNPO1, TOP2A, TOP2B, TPR, TRIM28, TRIM29, TTN, TUBA1B, TUBA1C, TUBA3E, TUBB, TUBB2A, TUBB4B, TUBB6, TUBB7P, TXN, UBA1, UBA52,
UBQLN1, USP13, VCP, VIM, VIPAS39, VPS52, WAPL, WRNIP1, XPO4, XPOT, XRCC6, YWHAB, YWHAE, YWHAZ, ZNF318
